# Charcot-Marie-Tooth disease axonal type 2Q

Organism: Danio rerio
Source: Alliance of Genome Resources disease annotations
Evidence codes: IEA electronic annotation

A Charcot-Marie-Tooth disease type 2 that has material basis in a heterozygous loss-of-function mutation in the DHTKD1 gene on chromosome 10p14.

Associated genes (1):
- dhtkd1 (dehydrogenase E1 and transketolase domain containing 1): implicated via orthology, IEA based on DHTKD1 (Hsa), Dhtkd1 (Mmu), Oadh (Dme)

Identifier: DOID:0110170
Synonyms: autosomal dominant Charcot-Marie-Tooth disease type 2Q; axonal Charcot-Marie-Tooth disease, autosomal dominant, type 2Q; Charcot-Marie-Tooth neuropathy, type 2Q; CMT2Q
Parent terms: is a Charcot-Marie-Tooth disease type 2; is a autosomal dominant disease
